Organism: Homo sapiens
Source: Probes & Drugs

Targets (17):
- ADRA1A (adrenoceptor alpha 1A): biochemical pActivity 5.67
- ADRA2C (adrenoceptor alpha 2C): biochemical pActivity 5.32
- ATM (ATM serine/threonine kinase): biochemical pActivity 4.4
- CNR1 (cannabinoid receptor 1): biochemical pActivity 5.01
- CRTN: biochemical pActivity 5.79
- DRD2 (dopamine receptor D2): biochemical pActivity 5.41
- EBP (EBP cholestenol delta-isomerase): biochemical pActivity 5.82
- HTR2A (5-hydroxytryptamine receptor 2A): biochemical pActivity 5.62
- KCNH2 (potassium voltage-gated channel subfamily H member 2): biochemical pActivity 6.5
- KCNH6 (potassium voltage-gated channel subfamily H member 6): biochemical pActivity 6.51
- NR1I2 (nuclear receptor subfamily 1 group I member 2): biochemical pActivity 4.84
- OPRK1 (opioid receptor kappa 1): biochemical pActivity 4.97
- PTGS1 (prostaglandin-endoperoxide synthase 1): biochemical pActivity 4.64
- SIGMAR1 (sigma receptor chaperone 1): biochemical pActivity 6.06
- SLC6A2 (solute carrier family 6 member 2): biochemical pActivity 4.96
- SLC6A3 (solute carrier family 6 member 3): biochemical pActivity 4.76
- SLC6A4 (solute carrier family 6 member 4): biochemical pActivity 4.75

Compound: NAFTIFINE
